Organism: Homo sapiens
Source: CellMarker 2.0
Tissue: Lung
Condition: normal

Marker genes (2):
- CRP (C-reactive protein): experiment (PMID 34876692)
- SAA1 (serum amyloid A1): experiment (PMID 34876692)

Cell type: Lobe cell, Lung
Papers: A single-cell transcriptomic landscape of the lungs of patients with COVID-19. Nature cell biology 2021 (PMID 34876692)
